Organism: Canis lupus familiaris
Source: Gene Ontology annotations
Aspect: biological process
Evidence codes: IBA biological aspect of ancestor; IEA electronic annotation

Genes annotated directly (3):
- SYNGR1 (synaptogyrin 1): involved in, IEA
- SYNPO (synaptopodin): involved in, IEA
- RAB5A (RAB5A, member RAS oncogene family): involved in, IBA

Further genes annotated to more specific terms (5):
FMR1, FXR1, FXR2, NEURL1, SHANK3

GO term: regulation of long-term neuronal synaptic plasticity
A process that modulates long-term neuronal synaptic plasticity, the ability of neuronal synapses to change long-term as circumstances require. Long-term neuronal synaptic plasticity generally involves increase or decrease in actual synapse numbers.
Identifier: GO:0048169
Parent terms: is a regulation of neuronal synaptic plasticity
Child terms with annotated genes: positive regulation of long-term neuronal synaptic plasticity (5)
